Cell type: Neuron, Primary motor cortex
Species: Mus musculus
Database: CellMarker 2.0
Cell Ontology: CL:0000540
Papers: A transcriptomic and epigenomic cell atlas of the mouse primary motor cortex. Nature 2021 (PMID 34616066)
Tissue: Primary motor cortex
Condition: normal

Marker genes (7):
- Cux2 (cut-like homeobox 2): experiment (PMID 34616066)
- Sst (somatostatin): experiment (PMID 34616066)
- Rspo1 (R-spondin 1): experiment (PMID 34616066)
- Fezf2 (Fez family zinc finger 2): experiment (PMID 34616066)
- Myh8 (myosin, heavy polypeptide 8, skeletal muscle, perinatal): experiment (PMID 34616066)
- Rorb (RAR-related orphan receptor beta): experiment (PMID 34616066)
- Lratd2 (LRAT domain containing 2): reported as Fam84b; experiment (PMID 34616066)
